Compound: PD083362
Species: Homo sapiens
Database: Probes & Drugs

Targets (5):
- CHRM1 (cholinergic receptor muscarinic 1): cellular pActivity 5.21
- ACHE (acetylcholinesterase (Yt blood group)): biochemical pActivity 7.88; cellular pActivity 7.84
- EPHX2 (epoxide hydrolase 2): biochemical pActivity 4.31
- TPR (translocated promoter region, nuclear basket protein): biochemical pActivity 4.1
- BCHE (butyrylcholinesterase): biochemical pActivity 6.07
